GO term: rRNA (adenine-N6,N6-)-dimethyltransferase activity
Species: Xenopus laevis
Database: Gene Ontology annotations
Description: Catalysis of the dimethylation of two adjacent adenine residues in a rRNA, using S-adenosyl-L-methionine as a methyl donor.
Identifier: GO:0000179
Synonyms: 18S rRNA dimethylase activity; dimethyladenosine transferase activity; S-adenosylmethionine-6-N', N'-adenosyl(rRNA) dimethyltransferase activity
Parent terms: is a N-methyltransferase activity; is a rRNA (adenine) methyltransferase activity
Child terms with annotated genes: 18S rRNA (adenine(1779)-N(6)/adenine(1780)-N(6))-dimethyltransferase activity (1)
Aspect: molecular function
Evidence codes: IEA electronic annotation; ISS sequence or structural similarity

Genes annotated directly (3):
- dimt1.L (DIM1 rRNA methyltransferase and ribosome maturation factor L homeolog): enables, IEA
- mettl25b.L (methyltransferase like 25B L homeolog): enables, IEA
- tfb1m.L (transcription factor B1, mitochondrial L homeolog): enables, IEA; ISS
